Organism: Mus musculus
Source: miEAA, GO Annotations indirect mature

microRNAs (2):
- mmu-miR-24-3p
- mmu-miR-324-3p

microRNA set: organic substance metabolic process (GO:0071704)
